Organism: Mus musculus
Source: CellMarker 2.0
Tissue: Peritoneum
Condition: normal

Marker genes (2):
- MHCII: experiment (PMID 31414712)
- Itgam (integrin alpha M): experiment (PMID 31414712)

Cell type: Macrophage, Peritoneum
Cell Ontology: CL:0000235
Papers: Bhlhe40 and Bhlhe41 transcription factors regulate alveolar macrophage self-renewal and identity. The EMBO journal 2019 (PMID 31414712)
